Organism: Homo sapiens
Source: Enrichr library GTEx Tissues V8 2023
Set type: genes expressed above or below average in a tissue or tissue sample
Resource: https://gtexportal.org/home/

Up-regulated or higher (72):
- EDN3 (endothelin 3)
- THSD4 (thrombospondin type 1 domain containing 4)
- PI3 (peptidase inhibitor 3)
- SALL3 (spalt like transcription factor 3)
- GJB2 (gap junction protein beta 2)
- MAST4 (microtubule associated serine/threonine kinase family member 4)
- TMPRSS11E (transmembrane serine protease 11E)
- KLK10 (kallikrein related peptidase 10)
- MPZL2 (myelin protein zero like 2)
- ISL2 (ISL LIM homeobox 2)
- VGLL1 (vestigial like family member 1)
- LCE3A (late cornified envelope 3A)
- SULT1E1 (sulfotransferase family 1E member 1)
- S100A7 (S100 calcium binding protein A7)
- SERPINB13 (serpin family B member 13)
- TMPRSS11D (transmembrane serine protease 11D)
- ISL1 (ISL LIM homeobox 1)
- SOX7 (SRY-box transcription factor 7)
- LCE3D (late cornified envelope 3D)
- UPK2 (uroplakin 2)
- KRT17 (keratin 17)
- HPGD (15-hydroxyprostaglandin dehydrogenase)
- SPINK6 (serine peptidase inhibitor Kazal type 6)
- FGFBP1 (fibroblast growth factor binding protein 1)
- HOXD13 (homeobox D13)
- HOXA13 (homeobox A13)
- HOXD12 (homeobox D12)
- HES2 (hes family bHLH transcription factor 2)
- PRSS12 (serine protease 12)
- SERPINB12 (serpin family B member 12)
- FAM110C (family with sequence similarity 110 member C)
- CPA6 (carboxypeptidase A6)
- PRDM1 (PR/SET domain 1)
- TMPRSS11A (transmembrane serine protease 11A)
- HCG22 (HLA complex group 22)
- SERPINB3 (serpin family B member 3)
- LCE3E (late cornified envelope 3E)
- CLDN17 (claudin 17)
- FOXQ1 (forkhead box Q1)
- HOXD11 (homeobox D11)
- DSG3 (desmoglein 3)
- SPRR1B (small proline rich protein 1B)
- GJB6 (gap junction protein beta 6)
- SNX31 (sorting nexin 31)
- SPRR1A (small proline rich protein 1A)
- ALOX12 (arachidonate 12-lipoxygenase, 12S type)
- BDKRB2 (bradykinin receptor B2)
- PRPH (peripherin)
- IVL (involucrin)
- PGLYRP4 (peptidoglycan recognition protein 4)
- UPK1A (uroplakin 1A)
- KRT16 (keratin 16)
- TMPRSS11F (transmembrane serine protease 11F)
- VIP (vasoactive intestinal peptide)
- GM2A (ganglioside GM2 activator)
- EVX1 (even-skipped homeobox 1)
- NKX1-2 (NK1 homeobox 2)
- MASP1 (MBL associated serine protease 1)
- ADAMTSL5 (ADAMTS like 5)
- SPRR2B (small proline rich protein 2B)
- EHF (ETS homologous factor)
- PLD2 (phospholipase D2)
- KRT6A (keratin 6A)
- DSC2 (desmocollin 2)
- SERPINB4 (serpin family B member 4)
- ESR1 (estrogen receptor 1)
- SPRR2E (small proline rich protein 2E)
- HOXD10 (homeobox D10)
- DHRS2 (dehydrogenase/reductase 2)
- PRRG4 (proline rich and Gla domain 4)
- KLK14 (kallikrein related peptidase 14)
- FABP5 (fatty acid binding protein 5)

Gene list: Vagina Female 30-39
